Organism: Homo sapiens
Source: miEAA, NPInter mature

microRNAs (83):
- hsa-miR-942-5p
- hsa-miR-26a-1-3p
- hsa-miR-3065-3p
- hsa-miR-23b-3p
- hsa-miR-6766-3p
- hsa-miR-502-3p
- hsa-miR-148b-3p
- hsa-miR-204-5p
- hsa-miR-30c-1-3p
- hsa-miR-501-3p
- hsa-miR-26a-2-3p
- hsa-miR-3174
- hsa-miR-452-3p
- hsa-miR-641
- hsa-miR-663b
- hsa-miR-3148
- hsa-miR-548b-3p
- hsa-miR-323a-3p
- hsa-miR-767-3p
- hsa-miR-15b-3p
- hsa-miR-328-3p
- hsa-miR-103b
- hsa-miR-380-3p
- hsa-miR-374c-5p
- hsa-miR-202-3p
- hsa-miR-4288
- hsa-miR-632
- hsa-miR-211-5p
- hsa-miR-200b-3p
- hsa-miR-26b-3p
- hsa-miR-412-3p
- hsa-miR-891b
- hsa-miR-30e-3p
- hsa-miR-133a-3p
- hsa-miR-1251-5p
- hsa-miR-135a-5p
- hsa-miR-34c-3p
- hsa-miR-938
- hsa-miR-365a-3p
- hsa-miR-301b-3p
- hsa-miR-498-5p
- hsa-miR-130a-3p
- hsa-miR-30d-3p
- hsa-miR-133b
- hsa-miR-888-3p
- hsa-miR-375-3p
- hsa-miR-548n
- hsa-miR-487a-3p
- hsa-miR-561-3p
- hsa-miR-603
- hsa-miR-148a-3p
- hsa-miR-30a-3p
- hsa-miR-569
- hsa-miR-548o-3p
- hsa-miR-513a-3p
- hsa-miR-4287
- hsa-miR-3176
- hsa-miR-655-3p
- hsa-miR-1244
- hsa-miR-30b-3p
- hsa-miR-301a-3p
- hsa-miR-574-3p
- hsa-miR-656-3p
- hsa-miR-1252-5p
- hsa-miR-23a-3p
- hsa-miR-192-3p
- hsa-miR-137-3p
- hsa-miR-374b-3p
- hsa-miR-200a-3p
- hsa-miR-141-3p
- hsa-miR-548l
- hsa-miR-16-2-3p
- hsa-miR-4782-3p
- hsa-miR-570-3p
- hsa-miR-1323
- hsa-miR-365b-3p
- hsa-miR-3193
- hsa-miR-219a-1-3p
- hsa-miR-193b-3p
- hsa-miR-22-3p
- hsa-miR-135b-3p
- hsa-miR-548a-3p
- hsa-miR-195-3p

microRNA set: SNRK
